Phenotype: increased pigmentation in the eye
Species: Xenopus laevis
Database: Xenbase phenotype annotations
Description: Increased or increasing of pigmentation of eye.
Identifier: XPO:0141337
Synonyms: eye hyperpigmentation; increasing of pigment in the eye

Genes whose perturbation gives this phenotype (1):
- tbc1d32.L (TBC1 domain family member 32 L homeolog): morpholino injection PMID:37768732
